nucleotide-excision repair factor 1 complex (GO:0000110)
Homo sapiens, miEAA, GO Annotations indirect mature

microRNAs (92):
hsa-let-7b-5p, hsa-miR-106a-5p, hsa-miR-1237-5p, hsa-miR-1266-3p, hsa-miR-1271-3p, hsa-miR-1275, hsa-miR-140-3p, hsa-miR-1468-3p, hsa-miR-152-5p, hsa-miR-188-3p, hsa-miR-192-5p, hsa-miR-196a-3p, hsa-miR-1976, hsa-miR-19a-3p, hsa-miR-19b-3p, hsa-miR-210-3p, hsa-miR-2276-5p, hsa-miR-296-3p, hsa-miR-3135a, hsa-miR-3190-5p, hsa-miR-3606-5p, hsa-miR-371a-5p, hsa-miR-371b-5p, hsa-miR-372-5p, hsa-miR-373-3p,
hsa-miR-373-5p, hsa-miR-3918, hsa-miR-3926, hsa-miR-4260, hsa-miR-4263, hsa-miR-4427, hsa-miR-4432, hsa-miR-4433a-3p, hsa-miR-4436b-5p, hsa-miR-4488, hsa-miR-4499, hsa-miR-450a-2-3p, hsa-miR-451b, hsa-miR-455-5p, hsa-miR-4649-3p, hsa-miR-4665-5p, hsa-miR-4696, hsa-miR-4697-5p, hsa-miR-4704-3p, hsa-miR-4768-3p, hsa-miR-5008-3p, hsa-miR-5008-5p, hsa-miR-508-5p, hsa-miR-513a-5p, hsa-miR-532-3p,
hsa-miR-544b, hsa-miR-548ac, hsa-miR-548aj-5p, hsa-miR-548aw, hsa-miR-548bb-3p, hsa-miR-548d-3p, hsa-miR-548f-5p, hsa-miR-548g-5p, hsa-miR-548h-3p, hsa-miR-548s, hsa-miR-548x-5p, hsa-miR-548z, hsa-miR-550a-3-5p, hsa-miR-550a-5p, hsa-miR-550b-2-5p, hsa-miR-551b-5p, hsa-miR-5572, hsa-miR-580-3p, hsa-miR-6070, hsa-miR-6089, hsa-miR-616-5p, hsa-miR-642a-5p, hsa-miR-6501-3p, hsa-miR-6509-3p, hsa-miR-6512-3p,
hsa-miR-6720-5p, hsa-miR-6734-3p, hsa-miR-6737-3p, hsa-miR-6751-5p, hsa-miR-6803-5p, hsa-miR-6845-3p, hsa-miR-6846-5p, hsa-miR-6848-5p, hsa-miR-6849-3p, hsa-miR-6889-3p, hsa-miR-6892-3p, hsa-miR-7109-3p, hsa-miR-7109-5p, hsa-miR-7110-3p, hsa-miR-7157-3p, hsa-miR-766-3p, hsa-miR-873-3p
